Gene list: regulation of RNA metabolic process (GO:0051252)
Species: Caenorhabditis elegans
Database: WormEnrichr library Coexpression Predicted GO Biological Process 2018
Set type: genes predicted for the term from their co-expression with genes already linked to it

Genes (122):
alg-2, arf-1, arr-1, asd-1, atg-4.1, bra-1, C56E6.2, cdc-25.2, cdl-1, cdt-1, cec-4, ceh-20, ceh-36, ceh-39, cfz-2, cnd-1, coh-1, cst-1, cul-1, cyb-1, cyn-8, dcn-1, dgn-1, dhhc-1, dpff-1,
dpy-23, ebax-1, egl-18, elt-1, epg-2, epg-7, ergi-1, eya-1, F22B5.10, F33H2.3, flh-3, flwr-1, fox-1, ftt-2, garr-1, gei-4, goa-1, gsk-3, gsp-2, ham-3, hel-1, hid-1, his-72, hlh-14, hlh-2,
hlh-3, hmg-1.1, hmg-1.2, hrpa-1, K11G12.6, ldb-1, lin-53, lin-66, lit-1, lrch-1, lsy-2, mab-20, mcm-7, mdf-2, mec-8, mig-14, myrf-2, nono-1, nrde-3, ntl-2.1, pak-1, pap-1, par-6, pbrm-1, pcn-1,
pha-4, pix-1, pkn-1, plr-1, ptrn-1, puf-9, R02C2.1, R04A9.7, rho-1, rnp-5, rnp-7, rsp-2, rsp-4, rsp-6, sap-49, sdn-1, sex-1, skr-1, skr-7, sli-1, smo-1, sms-2, snrp-3, snrp-40.1, sop-2,
sorf-1, spr-3, sup-26, sup-36, swan-1, swsn-1, taf-12, tam-1, tba-1, tbc-12, tbx-2, tlp-1, tsp-21, uaf-2, ubc-16, ubc-3, unc-37, unc-84, ung-1, Y105C5A.1, Y53G8AR.9, ztf-11
